Organism: Homo sapiens
Source: Harmonizome
protein subcellular localization evidence scores by manual literature curation

## catenin-tcf7l2 complex
A protein complex that contains a catenin and TCF7L2 (TCF4), binds to the TCF DNA motif within a promoter element, and is involved in the regulation of WNT target gene transcription. (Gene Ontology, GO_0071664)
Genes: JUP, CTNNB1, TCF7L2

## inhibin complex
Heterodimeric hormone composed of an inhibin alpha subunit complexed with either an inhibin beta-A subunit, to form inhibin A, or an inhibin beta-B subunit, to form inhibin B. (Gene Ontology, GO_0043511)
Genes: INHA, INHBA

## autophagic vacuole lumen
The volume enclosed within the autophagic vacuole membrane. (Gene Ontology, GO_0034423)
Genes: DAPK2

## pcna-p21 complex
A protein complex that contains the cyclin-dependent protein kinase inhibitor p21WAF1/CIP1 bound to PCNA; formation of the complex inhibits DNA replication. (Gene Ontology, GO_0070557)
Genes: PCNA, CDKN1A

## srebp-scap-insig complex
A protein complex formed by the association of sterol regulatory element binding protein (SREBP), SREBP-cleavage-activating protein (SCAP), and an Insig protein (Insig-1 or Insig-2) in the ER membrane. (Gene Ontology, GO_0032937)
Genes: INSIG1, SREBF2, INSIG2

## phosphopyruvate hydratase complex
A multimeric enzyme complex, usually a dimer or an octamer, that catalyzes the conversion of 2-phospho-D-glycerate to phosphoenolpyruvate and water. (Gene Ontology, GO_0000015)
Genes: ENO1, ENO3, ENO4, ENO2

## cyclin k-cdk13 complex
A protein complex consisting of cyclin Kand cyclin-dependent kinase 13 (CDK13). Cyclins are characterized by periodicity in protein abundance throughout the cell cycle. Cyclin-dependent kinases represent a family of serine/threonine protein kinases that become active upon binding to a cyclin regulatory partner. (Gene Ontology, GO_0002945)
Genes: CCNK, CDK13

## tle3-aes complex
A transcriptional repressor complex that consists of a heterodimer of the proteins Tle3 (also known as Grg3b) and Aes (Grg5), which are homologs of the Drosophila groucho gene product. (Gene Ontology, GO_0070722)
Genes: TBX15

## mre11 complex
Trimeric protein complex that possesses endonuclease activity; involved in meiotic recombination, DNA repair and checkpoint signaling. In Saccharomyces cerevisiae, the complex comprises Mre11p, Rad50p, and Xrs2p; complexes identified in other species generally contain proteins orthologous to the Saccharomyces cerevisiae proteins. (Gene Ontology, GO_0030870)
Genes: NBN, RAD50, MRE11

## xpc complex
A nucleotide-excision repair complex that is involved in damage sensing during global genome nucleotide excision repair (GG-NER). It is part of the pre-incision (or initial recognition) complex bound to sites of DNA damage. In human, it is composed of XPC, RAD23B and CETN2. (Gene Ontology, GO_0071942)
Genes: XPC, RAD23B, CETN2

## dbird complex
A protein complex that associates with mRNP particles and RNA polymerase II and is proposed to integrate transcript elongation with the regulation of alternative splicing. In humans it is composed of the proteins KIAA1967/DBC1 and ZNF326/ZIRD. (Gene Ontology, GO_0044609)
Genes: CCAR2, ZNF326

## microtubule organizing center attachment site
A region of the nuclear envelope to which a microtubule organizing center (MTOC) attaches; protein complexes embedded in the nuclear envelope mediate direct or indirect linkages between the microtubule cytoskeleton and the nuclear envelope. (Gene Ontology, GO_0034992)
Genes: SYNE1, SYNE2, SYNE3, SUN2, SUN1, SUN3

## trapp complex
A large complex that acts as a tethering factor involved in transporting vesicles from the ER through the Golgi to the plasma membrane. A TRAPP (transport protein particle) complex has a core set of proteins which are joined by specific subunits depending on the cellular component where a given TRAPP complex is active. (Gene Ontology, GO_0030008)
Genes: TRAPPC1, TRAPPC3, TRAPPC5, TRAPPC4

## 6-phosphofructo-2-kinase/fructose-2,6-biphosphatase complex
A homodimeric, bifunctional enzyme complex which catalyzes the synthesis and degradation of fructose 2,6-bisphosphate, and is required for both glycolysis and gluconeogenesis. (Gene Ontology, GO_0043540)
Genes: PFKFB1

## collagen type iv trimer
A collagen heterotrimer containing type IV alpha chains; [alpha1(IV)]2alpha2(IV) trimers are commonly observed, although more type IV alpha chains exist and may be present in type IV trimers; type IV collagen triple helices associate to form 3 dimensional nets within basement membranes. (Gene Ontology, GO_0005587)
Genes: COL4A6, COL4A4, COL4A3, COL4A2, COL4A5, COL4A1

## u4/u6 x u5 tri-snrnp complex
A ribonucleoprotein complex formed by the association of the U4/U6 and U5 small nuclear ribonucleoproteins. (Gene Ontology, GO_0046540)
Genes: PRPF31, PPIH, PRPF6, PRPF3

## collagen type xii trimer
A collagen homotrimer of alpha1(XII) chains; type XII collagen triple helices may link sheet-forming or fibrillar collagens to other structures. (Gene Ontology, GO_0005595)
Genes: COL12A1

## mis12/mind type complex
A multiprotein kinetochore subcomplex that binds to centromeric chromatin and forms part of the inner kinetochore. It helps to recruit outer kinetochore subunits that will bind to microtubules. In humans, it consists of MIS12, DSN1, NSL1 and PMF1. (Gene Ontology, GO_0000444)
Genes: DSN1, NSL1, MIS12, PMF1

## y chromosome
The sex chromosome present in males of species in which the male is the heterogametic sex; generally, the sex chromosome that pairs with the X chromosome in the heterogametic sex. The Y chromosome is absent from the cells of females and present in one copy in the somatic cells of males. (Gene Ontology, GO_0000806)
Genes: SIN3B, CDK2

## clathrin complex
A protein complex that consists of three clathrin heavy chains and three clathrin light chains, organized into a symmetrical three-legged structure called a triskelion. In clathrin-coated vesicles clathrin is the main component of the coat and forms a polymeric mechanical scaffold on the vesicle surface. (Gene Ontology, GO_0071439)
Genes: CLTA, CLTC, SCLT1

## integrin alphav-beta3 complex
An integrin complex that comprises one alphav subunit and one beta3 subunit. (Gene Ontology, GO_0034683)
Genes: ITGAV, ITGB3

## collagen type vii trimer
A collagen homotrimer of alpha1(VII) chains; type VII collagen triple helices form antiparallel dimer, which in turn associate laterally to form anchoring fibrils that connect type IV collagen in the basal lamina to plaques in the underlying connective tissue. It binds laminin. (Gene Ontology, GO_0005590)
Genes: COL7A1

## caf-1 complex
A conserved heterotrimeric protein complex that promotes histone H3 and H4 deposition onto newly synthesized DNA during replication or DNA repair; specifically facilitates replication-dependent nucleosome assembly with the major histone H3 (H3.1). In many species the CAF-1 subunits are designated p150, p60, and p48. (Gene Ontology, GO_0033186)
Genes: CHAF1A, CHAF1B, RBBP4

## pr-dub complex
A multimeric protein complex that removes monoubiquitin from histone H2A. In Drosophila and mammals, the core of the complex is composed of Calypso/BAP1 and Asx/ASXL1, respectively. (Gene Ontology, GO_0035517)
Genes: ASXL1, BAP1

## spliceosomal snrnp complex
A ribonucleoprotein complex involved in formation of the spliceosome and composed of one or more snRNA and multiple protein components. (Gene Ontology, GO_0097525)
Genes: PRPF31, PPIH, PRPF6, PRPF3

## nlrp1 inflammasome complex
A protein complex that consists of two components, NLRP1 (NALP1) and caspase-1 or caspase-5. The exact mechanisms of NLRP1 activation remain obscure, but potassium ion efflux appears to be essential. (Gene Ontology, GO_0072558)
Genes: PYCARD, NLRP1, CASP5, CARD17P

## 4-aminobutyrate transaminase complex
A homodimeric protein complex that possesses 4-aminobutyrate transaminase activity. (Gene Ontology, GO_0032144)
Genes: ABAT

## laminin-8 complex
A laminin complex composed of alpha4, beta1 and gamma1 polypeptide chains. (Gene Ontology, GO_0043257)
Genes: LAMB1

## x chromosome
The sex chromosome present in both sexes of species in which the male is the heterogametic sex. Two copies of the X chromosome are present in each somatic cell of females and one copy is present in males. (Gene Ontology, GO_0000805)
Genes: MACROH2A2, MACROH2A1, H2AC11, SIN3B, CDK2, SMCHD1

## symmetric synapse
A type of synapse occurring primarily on dendrite shafts and neuronal cell bodies. Symmetric synapses involve axons containing clusters of predominantly flattened or elongated vesicles and do not contain a prominent postsynaptic density. (Gene Ontology, GO_0032280)
Genes: ARFGEF2


Collection: COMPARTMENTS Curated Protein Localization Evidence Scores
